# MP:0000149 abnormal scapula morphology

Organism: Mus musculus
Source: Enrichr library MGI Mammalian Phenotype 2017
Set type: genes associated with a phenotype

Genes (18):
Hoxb5, Lmna, Cyp27b1, Cbx2, Tbx15, Pax1, Smpd3, Fgfr2, Bmper, Cbfb, Col2a1, Sox9, Pbx1, Fgf10, Tent5a, Vps25, Foxc1, Tram2
